Relations of Homo sapiens CLTB in curated interaction databases, through Pathway Commons

CLTB interacts with AAK1 (IntAct/BioGRID) [PMID 26496610, 34079125]; ACTB (IntAct/BioGRID) [PMID 26496610]; ACTR2 (IntAct/BioGRID) [PMID 26496610]; ADRA1A (IntAct) [PMID 23460120]; AFTPH (BioGRID) [PMID 34079125, 35271311]; AGFG1 (BioGRID) [PMID 34079125]; AHCY (IntAct) [PMID 28877994]; ALDH18A1 (BioGRID) [PMID 35271311]; ALYREF (IntAct/BioGRID) [PMID 30833792]; AMPH (HPRD) [PMID 17762867]; ANLN (IntAct/BioGRID) [PMID 26496610]; AP1AR (BioGRID) [PMID 35271311]; AP1B1 (BioGRID) [PMID 35271311]; AP1G1 (BioGRID) [PMID 35271311]; AP1M1 (BioGRID) [PMID 35271311]; AP2A1 (IntAct/BioGRID) [PMID 26496610, 34079125, 35271311]; AP2A2 (IntAct/BioGRID) [PMID 26496610, 34079125, 35271311]; AP2B1 (IntAct/BioGRID) [PMID 26496610, 35271311]; AP2M1 (IntAct/BioGRID/HPRD) [PMID 17762867, 26496610, 35271311]; AP2S1 (IntAct/BioGRID) [PMID 26496610]; AP3B1 (BioGRID) [PMID 34079125]; AP3D1 (BioGRID) [PMID 21411634]; APPL1 (IntAct/BioGRID) [PMID 27173435]; ARHGAP18 (BioGRID) [PMID 35271311]; ARRB2 (IntAct/BioGRID) [PMID 17620599].
CLTB interacts with ARX (IntAct/BioGRID) [PMID 26496610]; BAP1 (BioGRID) [PMID 35446349]; BICD2 (BioGRID) [PMID 34079125]; BMP2K (IntAct/BioGRID) [PMID 26496610, 34079125]; C1orf226 (BioGRID) [PMID 34079125]; CALM1 (HPRD) [PMID 7836475]; CALM2 (HPRD) [PMID 7836475]; CALM3 (HPRD) [PMID 7836475]; CAPZA2 (IntAct/BioGRID) [PMID 26496610]; CC2D1A (BioGRID) [PMID 34079125]; CCNF (BioGRID) [PMID 36114006]; CFTR (IntAct) [PMID 31324722, 36012204]; CHMP1A (BioGRID) [PMID 35271311]; CHMP2A (BioGRID) [PMID 35271311]; CHMP4B (BioGRID) [PMID 35271311]; CHMP5 (BioGRID) [PMID 35271311]; CLINT1 (IntAct/BioGRID) [PMID 26496610, 34079125, 35271311]; CLTA (IntAct/BioGRID) [PMID 26496610, 27173435, 35271311]; CLTC (IntAct/BioGRID/HPRD) [PMID 12426379, 21411634, 26496610, 34079125, 35271311]; CLTCL1 (IntAct/BioGRID) [PMID 26344197, 26496610, 34079125, 35271311]; CNPY3 (BioGRID) [PMID 36966971]; CSNK2A1 (HPRD) [PMID 3128543]; CSNK2A2 (HPRD) [PMID 3128543]; CTTN (IntAct) [PMID 28877994]; DAB2 (IntAct/BioGRID) [PMID 26496610, 34079125].
CLTB interacts with DBN1 (IntAct/BioGRID) [PMID 26496610]; DCP1A (BioGRID) [PMID 35271311]; DCP1B (BioGRID) [PMID 35271311]; DCP2 (BioGRID) [PMID 35271311]; DENND1A (IntAct/BioGRID) [PMID 26496610]; DLD (IntAct/BioGRID) [PMID 29128334]; DNAJC6 (BioGRID) [PMID 33961781]; DNMBP (BioGRID) [PMID 34079125]; DYRK1A (BioGRID) [PMID 30979931]; ECPAS (BioGRID) [PMID 34079125]; EDC3 (BioGRID) [PMID 35271311]; EDC4 (BioGRID) [PMID 35271311]; EIF3CL (IntAct/BioGRID) [PMID 27173435]; ELP6 (BioGRID) [PMID 34079125]; EPN1 (BioGRID) [PMID 34079125]; EPN2 (BioGRID) [PMID 34079125]; EPS15 (IntAct/BioGRID) [PMID 26496610, 34079125, 35271311]; ESR2 (BioGRID) [PMID 29509190]; FAM83B (IntAct/BioGRID) [PMID 26496610]; FCHO2 (IntAct/BioGRID) [PMID 26496610, 34079125]; FLNA (IntAct/BioGRID) [PMID 26496610]; FN1 (IntAct/BioGRID) [PMID 19738201]; FOXP1 (BioGRID) [PMID 35831314]; GAK (IntAct/BioGRID) [PMID 26496610, 34079125, 35271311]; GGA1 (BioGRID) [PMID 34079125].
CLTB interacts with GGA3 (BioGRID) [PMID 34079125]; GMNN (IntAct/BioGRID) [PMID 26496610]; GPHN (BioGRID) [PMID 34079125]; GTSE1 (IntAct/BioGRID) [PMID 26496610]; HDAC6 (BioGRID) [PMID 35676659]; HDLBP (BioGRID) [PMID 36244648]; HIP1 (BioGRID/HPRD) [PMID 1189126, 15533941, 18790740, 34079125]; HIP1R (IntAct/BioGRID) [PMID 15533941, 26496610, 31672988, 34079125]; HNRNPA2B1 (BioGRID) [PMID 35271311]; HOOK1 (BioGRID) [PMID 34079125]; HSPA1A (BioGRID) [PMID 35271311]; HSPA1B (BioGRID) [PMID 35271311]; HSPA4 (BioGRID) [PMID 35271311]; HSPA7 (BioGRID) [PMID 35271311]; HSPA8 (IntAct/BioGRID) [PMID 29568061]; HSPE1 (BioGRID) [PMID 26344197]; HTR4 (IntAct/BioGRID) [PMID 28298427]; IGF2R (BioGRID) [PMID 34079125, 35271311]; IQGAP1 (IntAct/BioGRID) [PMID 26496610]; IST1 (BioGRID) [PMID 35271311]; ITSN1 (BioGRID) [PMID 34079125]; ITSN2 (BioGRID) [PMID 34079125]; KIF15 (BioGRID) [PMID 34079125]; LARP7 (BioGRID) [PMID 26725010]; LIMA1 (IntAct/BioGRID) [PMID 26496610].
CLTB interacts with LSM1 (BioGRID) [PMID 35271311]; LSM2 (BioGRID) [PMID 35271311]; LSM4 (BioGRID) [PMID 35271311]; LSM6 (BioGRID) [PMID 35271311]; LSM7 (BioGRID) [PMID 35271311]; MAP3K21 (IntAct/BioGRID) [PMID 32707033]; MAP3K9 (IntAct/BioGRID) [PMID 32707033]; MAPRE1 (IntAct/BioGRID) [PMID 26496610]; MARF1 (BioGRID) [PMID 35271311]; MARK3 (BioGRID) [PMID 34079125]; MIA3 (BioGRID) [PMID 35271311]; MIDEAS (IntAct/BioGRID) [PMID 26496610]; MYC (BioGRID) [PMID 35013218]; MYCN (BioGRID) [PMID 35013218]; MYH9 (IntAct/BioGRID) [PMID 26496610]; MYO18A (IntAct/BioGRID) [PMID 26496610]; MYO19 (IntAct/BioGRID) [PMID 26496610]; MYO5C (IntAct/BioGRID) [PMID 26496610]; MYO6 (IntAct/BioGRID) [PMID 26496610, 31672988]; NAPA (IntAct) [PMID 28877994]; NAPG (IntAct) [PMID 28877994]; NCAPD3 (BioGRID) [PMID 26344197]; NCAPG2 (BioGRID) [PMID 26344197]; NECAP1 (HPRD) [PMID 17762867]; NES (IntAct/BioGRID) [PMID 26496610].
CLTB interacts with NOS1AP (BioGRID) [PMID 34079125]; NPC1 (BioGRID) [PMID 33144569]; NR3C1 (BioGRID) [PMID 34079125]; NSA2 (HPRD) [PMID 1189126]; NUDCD1 (IntAct) [PMID 29021621]; NUMB (IntAct/BioGRID) [PMID 26496610, 34079125]; NUMBL (BioGRID) [PMID 34079125]; NUP133 (BioGRID) [PMID 35271311]; OBSCN (IntAct/BioGRID) [PMID 32707033]; OCRL (IntAct/BioGRID) [PMID 25107275, 27173435]; PAN2 (BioGRID) [PMID 23398456]; PAX5 (BioGRID) [PMID 35831314]; PDAP1 (BioGRID) [PMID 26344197]; PDLIM7 (IntAct/BioGRID) [PMID 26496610]; PHGDH (IntAct) [PMID 28877994]; PI4K2A (BioGRID) [PMID 26344197]; PICALM (IntAct/BioGRID) [PMID 26496610, 34079125, 35271311]; PIK3C2A (IntAct/BioGRID) [PMID 26496610, 34079125, 35271311]; PIK3C3 (BioGRID) [PMID 34079125]; PLEKHA7 (IntAct) [PMID 28877994]; PNPT1 (BioGRID) [PMID 26344197]; PPP1CB (IntAct/BioGRID) [PMID 26496610]; PQBP1 (IntAct/HPRD) [PMID 16169070]; PRNP (IntAct/BioGRID) [PMID 29791485]; PTPN23 (IntAct/BioGRID) [PMID 27880917, 34079125, 34761192].
CLTB interacts with RAF1 (IntAct/BioGRID) [PMID 36244648, 37045861]; ROCK2 (IntAct/BioGRID) [PMID 32707033]; RPN1 (IntAct) [PMID 28877994]; RPRD1B (IntAct) [PMID 28877994]; RPS6KA5 (IntAct/BioGRID) [PMID 32707033]; RPSA (IntAct) [PMID 28877994]; RRBP1 (IntAct) [PMID 28877994]; RSPRY1 (IntAct) [PMID 28877994]; SAFB (IntAct) [PMID 28877994]; SCYL2 (BioGRID) [PMID 34079125]; SDC4 (IntAct) [PMID 28877994]; SEC13 (IntAct/BioGRID) [PMID 26496610, 28877994, 35271311]; SEC16A (IntAct/BioGRID) [PMID 26496610, 34079125, 35271311]; SEC23A (IntAct) [PMID 28877994]; SEC23B (IntAct) [PMID 28877994]; SEC24C (IntAct) [PMID 28877994]; SEH1L (IntAct) [PMID 28877994]; SEMA7A (IntAct) [PMID 28877994]; SEPHS1 (IntAct) [PMID 28877994]; SEPTIN2 (IntAct) [PMID 28877994]; SEPTIN7 (IntAct) [PMID 28877994]; SERPINH1 (IntAct) [PMID 28877994]; SET (IntAct) [PMID 28877994]; SETD1A (IntAct) [PMID 28877994]; SF1 (IntAct) [PMID 28877994].
CLTB interacts with SFPQ (IntAct) [PMID 28877994]; SGF29 (IntAct) [PMID 28877994]; SGTA (IntAct) [PMID 28877994]; SH3D19 (BioGRID) [PMID 34079125]; SH3GL1 (IntAct) [PMID 28877994]; SH3KBP1 (IntAct) [PMID 28877994]; SHKBP1 (IntAct) [PMID 28877994]; SIK1 (IntAct/BioGRID) [PMID 32707033]; SIK2 (BioGRID) [PMID 33947818]; SIPA1L3 (IntAct) [PMID 28877994]; SLBP (IntAct) [PMID 28877994]; SLC25A19 (IntAct/BioGRID) [PMID 26496610]; SMAP1 (BioGRID) [PMID 34079125]; SMAP2 (BioGRID) [PMID 34079125]; SMC3 (IntAct/BioGRID) [PMID 26496610]; SMN1 (IntAct) [PMID 28877994]; SMN2 (IntAct) [PMID 28877994]; SMTN (IntAct) [PMID 28877994]; SNRNP70 (IntAct) [PMID 28877994]; SNW1 (IntAct) [PMID 28877994]; SNX9 (IntAct) [PMID 28877994]; SORBS1 (IntAct) [PMID 28877994]; SORBS2 (IntAct) [PMID 28877994]; SPINT1 (IntAct) [PMID 28877994]; SPTAN1 (IntAct/BioGRID) [PMID 28877994, 35831314].
CLTB interacts with SPTBN1 (IntAct/BioGRID) [PMID 28877994, 35831314]; SQSTM1 (IntAct) [PMID 28877994]; SRC (IntAct) [PMID 28877994]; SRRM2 (IntAct) [PMID 28877994]; SRRT (IntAct) [PMID 28877994]; SSR1 (IntAct) [PMID 28877994]; STK16 (IntAct/BioGRID) [PMID 32707033]; STK38 (IntAct/BioGRID) [PMID 32707033]; STOML2 (IntAct) [PMID 28877994]; STON2 (IntAct/BioGRID) [PMID 26496610, 28877994]; SYNJ1 (BioGRID) [PMID 34079125]; SYNPO (IntAct/BioGRID) [PMID 26496610]; SYNRG (BioGRID) [PMID 34079125]; TCF20 (IntAct/BioGRID) [PMID 26496610]; TES (BioGRID) [PMID 28378594]; TNRC6A (IntAct/BioGRID) [PMID 26496610]; TNRC6B (BioGRID) [PMID 34079125]; TP53 (BioGRID) [PMID 25144556]; TP53RK (IntAct/BioGRID) [PMID 32707033]; TRIM26 (BioGRID) [PMID 33869196]; TRIM67 (BioGRID) [PMID 36215168]; TTI1 (BioGRID) [PMID 34079125]; TXNL1 (BioGRID) [PMID 34079125]; UBC (IntAct) [PMID 26496610]; UBE2M (BioGRID) [PMID 28581483].
CLTB interacts with ULK1 (IntAct/BioGRID) [PMID 32707033]; USP7 (BioGRID) [PMID 35831314]; VPS33A (BioGRID) [PMID 21411634]; VPS33B (BioGRID) [PMID 21411634]; VPS41 (BioGRID) [PMID 21411634]; WNK1 (IntAct/BioGRID) [PMID 26496610, 34079125]; WNK3 (IntAct/BioGRID) [PMID 32707033, 34079125]; ZDHHC5 (IntAct) [PMID 31402609].